GO term: cellular response to putrescine
Species: Homo sapiens
Database: Gene Ontology annotations
Description: Any process that results in a change in state or activity of a cell (in terms of movement, secretion, enzyme production, gene expression, etc.) as a result of a putrescine stimulus.
Identifier: GO:1904586
Synonyms: cellular response to 1,4-Butanediamine; cellular response to 1,4-Diaminobutane; cellular response to tetramethylenediamine
Parent terms: is a cellular response to nitrogen compound; is a response to putrescine
Aspect: biological process
Evidence codes: IEA electronic annotation

Genes annotated directly (1):
- HNRNPD (heterogeneous nuclear ribonucleoprotein D): involved in, IEA
